Acute onset pain
Homo sapiens, Enrichr library DisGeNET

Set type: genes associated with a disease
Resource: https://www.disgenet.org

Genes (14):
MT-CO2, TRPV1, OPRM1, ACP3, CNR2, PTGS2, KCNA3, DRD3, TRPA1, COMT, MC1R, CYP2D6, PTGES, TRPV3
